Transcription factor: CRX (cone-rod homeobox)
Species: Homo sapiens
Database: ChEA3 tissue library, skin
Content: genes co-expressed with the factor in samples of this tissue

Co-expressed genes (300):
ZNF556, C5AR2, SAG, TCF23, SLC28A2, RP11-307A17.2, FCAR, ZBTB8B, NPFFR1, ATP1A4, CTD-2521M24.4, PRR19, SLC26A8, CA5A, FRRS1L, MEFV, RP5-1000K24.2, MORN3, KIR3DX1, HAMP, MRPS17P1, HCAR1, NCMAP, SYT5, BCL2L15,
CDC20B, OR51E2, PTCHD1, STRC, ZNF713, MOBP, CTRC, MYT1L, CFAP97D1, CCDC198, NLRP12, SPIB, CFAP92, TSLIG3C, KIF6, TMEM213, PDCD6IPP2, PSPN, ZNF382, PTGES3L, AP006285.1, AP006285.2, DGKB, ZNF665, KCNA7,
PDE4C, WDR31, ACBD7, SCIMP, CATSPERG, ZNF554, KLB, ZNF774, PDZD7, C2orf81, AC110926.4, CYP1A2, KCNG4, SV2C, SMIM31, ABHD1, FFAR4, RHBG, TERB1, GEMIN6, PLEKHD1, AC073065.3, PPP5D1P, FAM227A, MTFMT,
RP11-586D19.1, CEACAM22P, ZNF793, RP11-15G8.1, YWHAQP5, GABRG3, CYP3A43, ANKRD62, TRIM73, PKD1L2, USHBP1, SLC52A1, CABP4, CTCFL, CLNK, RP11-44F14.1, F2RL3, CHRNA7, P2RX5-TAX1BP3, SVOP, LILRA2, DACT3, TMEM266, ADAM29, MRO,
IL12RB1, ASB18, NIBAN3, CHRNB4, ZNF785, AC016712.1, RP11-169L17.3, ZNF383, FAM221A, TMEM236, LRRD1, SLC19A3, WNT9B, MAST1, AGXT, A1BG, SCN3B, AC008132.13, ZNF829, CHST6, OLA1P2, RP11-617J18.1, RP11-809N15.3, MTCO1P25, TPTE2P2,
ADGRD2, ZKSCAN3, LRRC74B, BCL2L14, MDS2, TMEM78, CDH7, NMNAT1, CMB9-22P13.1, RP11-77H9.1, CTB-134H23.3, SLC36A2, SULT2A1, TMEM130, IYD, SRARP, SGSM1, CIBAR1P2, TLR10, MCF2L2, RP11-566K19.12, RPS6P20, NUGGC, AC156455.2, GFI1B,
CTC-281F24.3, POU5F1B, KCNK3, IZUMO2, FAM74A4, RP11-286N22.8, CCDC62, AC009967.3, ART4, FAM186A, SLC11A1, AGBL4, STMND1, MAS1, SCN11A, AARD, C2orf92, GP2, RP11-804M7.1, PRR27, AP4S1, ZNF19, BEND2, LGSN, RBM22P2,
VSIG1, GRM6, ABCC6, ZIM3, ZNF385C, PDE6A, ST8SIA5, ZNF835, SLC13A5, ADRA1A, SSTR2, FBXL18, ZNF620, WBP2NL, KCTD19, MPLKIP, HAP1, ANKLE1, ST18, NWD1, ZNF169, TMEM105, SLC5A5, LINC03042, DAND5,
IZUMO1, ZNF716, ADH4, TMC2, RP11-1016B18.1, AC005281.1, POLN, HMGB1P8, FAM9C, OLA1P3, RP11-583F2.1, LINC02898, DNAJC5B, KBTBD12, RP11-153I24.5, CRPPA, GOLGA6L22, ZNF660, CYP17A1, SYT17, TLCD3B, SLC14A2, NKAP, LPO, ONECUT3,
LRRC57, RPLP0P2, HRH4, NR5A2, TTC16, RIMS2, MSANTD1, EYS, CD300LG, LY9, RASGRP3, ZNF766, TMPRSS11BNL, ZNF674, KLHL33, TMEM116, FCRL2, ACSL6, CIMIP5, ZNF843, RP11-58E21.1, SPMIP5, CPAMD8, CEACAM8, ZNF396,
UPB1, RP11-270M14.1, FAM153CP, GPR82, TRIM58, ABCC13, PNLIPRP1, LAT2, RP4-701O16.5, CFAP74, ACOXL, DFFB, NPAP1, LAIR1, ADGRG2, NR1I3, RP1L1, GALR1, ASGR1, RP11-231P20.2, PLA2G2C, ZBTB8A, AKAP5, NOTO, MGAT4C,
SEPTIN14, ZNF844, TOGARAM2, UNC13C, NEK5, ZNF969P, DHODH, BTNL9, OR13I1P, LILRA6, RP11-310N16.1, ZIK1P1, ARL11, RP11-153M7.3, SWSAP1, KLF2P4, GLIPR1L2, CFAP107, FFAR2, CREG2, KCNE1, ZNF345, SCN1A, HSD17B13, FUT2BP
